# combined oxidative phosphorylation deficiency 23

Organism: Saccharomyces cerevisiae S288C
Source: Alliance of Genome Resources disease annotations
Evidence codes: IEA electronic annotation

A combined oxidative phosphorylation deficiency characterized by early childhood onset of hypertrophic cardiomyopathy and/or neurologic symptoms, including hypotonia and delayed psychomotor development that has material basis in homozygous or compound heterozygous mutation in the GTPBP3 gene on chromosome 19p13.11.

Associated genes (1):
- MSS1 (Mss1p): implicated via orthology, IEA based on GTPBP3 (Hsa)

Identifier: DOID:0111500
Synonyms: COMBINED OXIDATIVE PHOSPHORYLATION DEFECT TYPE 23; COXPD23; GTPBP3-related condition; GTPBP3-RELATED DISORDERS
Parent terms: is a autosomal recessive disease; is a combined oxidative phosphorylation deficiency
